Organism: Gallus gallus
Source: Gene Ontology annotations
Aspect: biological process
Evidence codes: IEA electronic annotation

Genes annotated directly (2):
- NRP2 (neuropilin 2): involved in, IEA
- S100B (S100 calcium binding protein B): involved in, IEA

GO term: sympathetic neuron projection extension
Long distance growth of a single sympathetic neuron projection involved in cellular development. A neuron projection is a prolongation or process extending from a nerve cell, e.g. an axon or dendrite.
Identifier: GO:0097490
Synonyms: sympathetic neuron process extension; sympathetic neuron protrusion extension; sympathetic neuronal cell projection extension
Parent terms: is a neuron projection extension
